Disease: Tactile Amnesia
Species: Homo sapiens
Database: DisGeNET, all sources
UMLS: C0750906
Class: Mental or Behavioral Dysfunction

Score 0.3 or more (17):
APP, AVP, CSF2, GNAI1, GNAI3, GRP, IL1A, IL2, IL6, NGF, PDYN, POMC, PREP, TAC1, TRH, SIGMAR1, HRH3
